cellular response to lipid (GO:0071396)
Homo sapiens, miEAA, GO Annotations indirect mature

microRNAs (101):
- hsa-miR-6742-3p
- hsa-miR-4722-3p
- hsa-miR-1343-3p
- hsa-miR-3674
- hsa-miR-3202
- hsa-miR-6890-5p
- hsa-let-7b-5p
- hsa-miR-181b-3p
- hsa-miR-5683
- hsa-miR-6797-5p
- hsa-miR-6883-5p
- hsa-miR-6746-5p
- hsa-miR-4452
- hsa-miR-5190
- hsa-miR-6875-5p
- hsa-miR-1468-5p
- hsa-miR-331-3p
- hsa-miR-6819-5p
- hsa-miR-4643
- hsa-miR-34a-5p
- hsa-miR-939-3p
- hsa-miR-4458
- hsa-miR-575
- hsa-miR-6876-5p
- hsa-miR-1249-3p
- hsa-miR-335-5p
- hsa-miR-202-3p
- hsa-miR-6852-5p
- hsa-miR-7152-5p
- hsa-miR-4766-5p
- hsa-miR-4420
- hsa-miR-608
- hsa-miR-6727-3p
- hsa-miR-99b-3p
- hsa-miR-504-5p
- hsa-let-7e-5p
- hsa-miR-1294
- hsa-let-7c-5p
- hsa-miR-4500
- hsa-let-7a-5p
- hsa-let-7d-5p
- hsa-miR-6778-3p
- hsa-miR-4717-3p
- hsa-miR-6783-3p
- hsa-miR-4680-3p
- hsa-miR-4728-5p
- hsa-miR-4651
- hsa-miR-4703-3p
- hsa-miR-1224-3p
- hsa-miR-365a-5p
- hsa-miR-6771-5p
- hsa-miR-4710
- hsa-miR-4279
- hsa-miR-542-3p
- hsa-let-7f-5p
- hsa-miR-6717-5p
- hsa-miR-365b-5p
- hsa-let-7g-5p
- hsa-let-7i-5p
- hsa-miR-1288-5p
- hsa-miR-1249-5p
- hsa-miR-6875-3p
- hsa-miR-8052
- hsa-miR-642a-3p
- hsa-miR-6785-5p
- hsa-miR-98-5p
- hsa-miR-1976
- hsa-miR-642b-3p
- hsa-miR-203a-3p
- hsa-miR-6812-5p
- hsa-miR-6732-3p
- hsa-miR-4476
- hsa-miR-615-3p
- hsa-miR-3199
- hsa-miR-4664-5p
- hsa-miR-383-5p
- hsa-miR-181b-2-3p
- hsa-miR-6747-3p
- hsa-miR-425-3p
- hsa-miR-3179
- hsa-miR-6747-5p
- hsa-miR-4676-5p
- hsa-miR-149-3p
- hsa-miR-3126-5p
- hsa-miR-3182
- hsa-miR-4802-3p
- hsa-miR-532-5p
- hsa-miR-3074-5p
- hsa-miR-8065
- hsa-miR-6726-3p
- hsa-miR-23a-5p
- hsa-miR-8053
- hsa-miR-5589-3p
- hsa-miR-6737-5p
- hsa-miR-23b-5p
- hsa-miR-342-5p
- hsa-miR-6858-3p
- hsa-miR-498-5p
- hsa-miR-3194-5p
- hsa-miR-486-3p
- hsa-miR-4740-3p
